Organism: Homo sapiens
Source: miEAA, GO Annotations indirect mature

microRNAs (67):
hsa-miR-5583-3p hsa-miR-92a-3p hsa-miR-301a-3p hsa-miR-610 hsa-miR-7155-5p hsa-miR-3144-5p hsa-miR-4267 hsa-miR-637 hsa-miR-146a-5p hsa-miR-4700-5p hsa-miR-3199 hsa-miR-4487 hsa-miR-197-3p hsa-miR-8089 hsa-miR-6810-5p hsa-miR-20b-5p hsa-miR-6131 hsa-miR-5588-3p hsa-miR-616-5p hsa-miR-195-5p hsa-miR-8052 hsa-miR-373-5p hsa-miR-371b-5p hsa-miR-7-5p hsa-miR-21-5p
hsa-miR-1247-5p hsa-miR-1231 hsa-miR-4740-5p hsa-miR-146b-5p hsa-miR-26b-5p hsa-miR-4517 hsa-miR-17-5p hsa-miR-519d-3p hsa-miR-106b-5p hsa-miR-627-5p hsa-miR-3191-3p hsa-miR-7977 hsa-miR-8063 hsa-miR-589-5p hsa-miR-15b-5p hsa-miR-4433b-3p hsa-miR-93-5p hsa-miR-4667-5p hsa-miR-124-3p hsa-miR-378a-5p hsa-miR-15a-5p hsa-miR-103a-3p hsa-miR-6729-3p hsa-miR-556-5p hsa-miR-16-5p
hsa-miR-4726-3p hsa-miR-4652-5p hsa-miR-7153-5p hsa-miR-6837-3p hsa-miR-6754-3p hsa-miR-6515-3p hsa-miR-20a-5p hsa-miR-138-1-3p hsa-miR-8081 hsa-miR-3649 hsa-miR-186-3p hsa-miR-4698 hsa-miR-4251 hsa-miR-937-5p hsa-miR-711 hsa-miR-764 hsa-miR-412-3p

microRNA set: transmembrane ascorbate ferrireductase activity (GO:0140571)
